Phenotype: mitochondrial tRNA thio-modification
Species: Danio rerio
Database: ZFIN single-gene phenotypes, by affected structure or process
Description: The addition a sulfur atom to a nucleotide in a mitochondrial tRNA molecule.
Identifier: GO:0070903
Parent terms: is a tRNA thio-modification; is a mitochondrial tRNA modification
Aspect: biological process

Genes whose perturbation gives this phenotype (1):
- trmu (tRNA 5-methylaminomethyl-2-thiouridylate methyltransferase): (disrupted) trmu<zf3047/zf3047> ZDB-PUB-180824-10
